# RDX

Organism: Homo sapiens
Source: Harmonizome dataset Pathway Commons Protein-Protein Interactions
Set type: interacting protein
Association: protein-protein associations from low-throughput or high-throughput protein-protein interaction data
Measurement: association by data aggregation

radixin. Radixin is a cytoskeletal protein that may be important in linking actin to the plasma membrane. It is highly similar in sequence to both ezrin and moesin. The radixin gene has been localized by fluorescence in situ hybridization to 11q23. A truncated version representing a pseudogene (RDXP2) was assigned to Xp21.3. Another pseudogene that seemed to lack introns (RDXP1) was mapped to 11p by Southern and PCR analyses. Multiple alternatively spliced transcript variants encoding different isoforms have been found for this gene. [provided by RefSeq, May 2012] (NCBI Entrez Gene Database, 5962)

Genes (793):
HNRNPD, CPNE1, GRWD1, CSTA, CCT2, RPL7A, PARP1, WDR20, FCSK, IGF2BP1, EWSR1, SEC61B, CLTC, CRKL, PRMT1, CD46, ATP6V1A, H2BC13, TOMM34, WBP2, GART, G3BP1, HSPA7, EML4, AHCY,
ATAD3A, TLN1, RPTN, ESR1, DNM2, ATP6V1E1, PLOD1, TRAPPC3, PRDX1, ATP5MG, CAPRIN1, ATP5PO, RPL27A, COXFA4, ECH1, MYO1C, ATG3, C1QTNF9, RPL30, RCN2, RPL27, RAB33B, LDHA, HSPA9, IGF2BP3,
VPS13D, PRKCQ, ALDH2, H2AX, HDAC1, DDX21, RPS9, CYFIP1, NAA15, FASN, AP3D1, CLTCL1, ACTN4, RCC2, NUDT1, PRPF19, YWHAB, CCT4, RPS26, RPS24, KPNB1, HSP90AB1, SPTAN1, SEC23A, UBXN1,
CDC5L, CSE1L, USP1, IQGAP2, SSRP1, GAPDH, DKC1, ITGA6, ARHGEF7, RBM14, C11ORF48, CCT3, IGHG2, SLC9A1, MYL6B, SNX27, TUBA1C, RHOA, LYAR, NIPSNAP2, HNRNPUL1, RPL13, RPLP1, IPO7, ATP5F1B,
RANGAP1, SF3B3, SEC24B, PDIA3, HSD17B4, PLEK, FUS, RAB7A, STIP1, F13A1, ATP6V1B2, MAPK3, TOMM70, CNN2, RPL15, UBC, TKFC, RPL13A, UBQLN2, SERPINB2, SDCBP, SETD3, RPS23, PSME3, TOP1,
XPO7, COBLL1, GFAP, DLAT, BUB3, SERBP1, SLC2A3, H1-10, COPZ1, TENM3, C1QBP, ANK2, EPPK1, ELAVL1, LGALS3BP, SPN, HNRNPDL, XPO4, VTN, PKM, RPS3A, VSNL1, EPB41L2, TFRC, MYL12A,
TF, IKBKE, PSMC3, NAP1L1, COPB1, DSTN, ANP32E, GSK3B, EIF4A1, ANXA4, GYG1, TRA2A, HADHB, MSN, KRT24, HSPH1, HADHA, CPNE2, SFN, FCHO2, SRRM1, MIDEAS, ITGAV, DDX1, CAVIN2,
SRSF3, TIA1, QPCT, RSU1, SRP72, ITGB1, IGF2BP2, DYNC1H1, RPS17, PABPC1, AGR2, PTGFRN, EEF1B2, PRPF38B, RPL8, PRDX4, ENO1, ACTBL2, ATP6V1C1, PPP2R1A, SRRT, MAP3K8, ANXA6, RAB8A, SNX2,
PRDX3, WDR45B, SEPTIN7, ATP5F1C, ENO2, CIRBP, MYH14, SET, RPL23A, LGMN, DDX54, LPP, MUC13, RPL5, PFN1, SRSF2, PCNA, TMED10, CPSF6, ATG7, GSPT1, NUP88, PLOD3, NIF3L1, MAPK1,
RPS7, HNRNPH3, RPS5, FLNA, CALR, GNL3, DDOST, CCT8, RPL22, PABPC4, CSK, PCBD1, HNRNPF, NOP56, KRAS, DDB1, CDK1, SART3, HSP90AA2P, SERPINB3, CAD, PRKCI, S100A11, HNRNPA1, GABARAP,
NUMA1, SYNCRIP, KRT3, CANX, PPP5C, PCBP2, EPCAM, USP46, MCF2, FADD, HSPA1L, NUP214, COMMD5, PFN2, HLA-A, RRP12, PIP, DDX5, POF1B, RPS3, KYAT3, RPL37A, S100A7, PRMT5, DSG1,
PRKDC, DUT, TPM3, SLK, RAB39A, RPS4X, USP12, VIM, KRT6B, ILF3, GPC6, HACD3, LETM2, RRP1B, RPS16, WDR48, PDIA6, NSMAF, MAP4, RHOC, HAX1, CAPZA2, GSTP1, FAS, ACTN1,
PITPNB, MYO1D, HNRNPH1, SSR4, IWS1, ACTG1, SEPTIN2, DTYMK, ADD1, STK10, FAM91A1, PPP2R2B, HSPD1, RPL18, MTHFD1, UBE2O, DDX27, FLNB, ALDH3A2, DSC2, KRT9, PTBP1, MDH2, TRAPPC10, RPL3,
IFRD1, CASP10, AGO1, XRCC6, KEAP1, EIF3M, SEPTIN11, WASHC2C, UBQLN1, PSMB2, AP3S1, ATP1A1, USO1, RIGI, HSPA8, PRPH, PABPN1, SNX1, RPLP0, HNRNPR, PLCB3, DNAJC10, PRDX2, ATP5F1A, XPO5,
SERPINB13, NHERF1, ABO, STX3, SNRPD3, SNRPC, LGALS4, RPS10, KRT1, TNRC6B, KHDRBS1, EEF2, HNRNPC, PLS3, RPL14, UBB, EEF1A1, TGM1, SEC24A, RAC2, HLA-B, TUBA4A, RPL21, PF4, EXOSC10,
NXF1, ACTB, NME1, CTPS1, FLG2, KRT75, EZR, EMD, RPL36AL, IPO5, NEDD4, RPL17, CAPZB, EIF5A2, HSD17B10, HNRNPA1L2, CHMP2A, DRD3, FNIP1, KRT2, KARS1, SEC24C, SARNP, RALB, GSPT2,
GTF2A1, HSPA6, CHMP4B, KRT6A, WASHC4, PPP1CA, RPL10L, IGHM, ITGA3, PAICS, GABARAPL1, SNRPB, ACTC1, RPL36A, RNF2, NPM1, HNRNPA2B1, MAPK10, ARF1, SRP68, H1-2, TBC1D2B, PSMB1, SERPINB4, SLC2A1,
MYH9, GTPBP4, RPL10, FASLG, PHLPP2, GABARAPL2, BRCA1, UBTF, SFPQ, VAT1, PRPF39, RPN1, DDX3Y, CDCP1, RHOG, EHD1, CDK4, ALYREF, RAB5B, SDHB, SLC2A14, SNRNP200, VDAC2, RANBP6, FLNC,
RSL1D1, TRIP12, NEK9, LSM2, AXIN1, WNK1, KRT5, RCBTB1, RPS18, MCAM, PRRC1, ARL2, TOP2A, CD81, H2BC21, HSPB1, AHNAK, KRT10, HNRNPH2, SF3B1, ITGB2, ACADM, ZNF512B, RPL31, HSP90B1,
CTTN, SYNGR2, PGK1, RPL19, GET4, XPOT, RRAS, TNPO1, DOK1, MCM5, EHD4, RPL4, SSBP1, LDHB, U2AF2, S100A8, ABCC2, XRN2, RACK1, MYO1B, NACA, HNRNPAB, RPL28, AGO2, IQGAP1,
EEF1G, AP1B1, FLCN, ACOX1, CLIC1, MYBBP1A, RAB11A, RUVBL2, KRT77, AIFM1, GNA13, TIMM50, RPRD1B, AGL, RPS2, CST4, ITGB5, RPLP2, H4C6, RBM34, DHX30, CTNNA1, RPS6, CD44, PELP1,
MAPKAPK2, KLC1, NSUN2, IMPDH2, CAPZA1, RAB14, DAZAP1, TRIM28, MOV10, ANXA2, WDR11, RPL36, PDCD10, MCM3, CD63, PTTG1IP, MATR3, PCBP1, CAMK2G, CUL3, DLD, CDC42, DHX9, TSC1, UBA52,
APEX1, PGAM5, CD9, THEM6, CALML5, RPN2, L1CAM, DNM1L, SLC7A1, CYP4Z2P, HNRNPK, NUDT21, GPA33, DDX3X, HNRNPA3, ARHGDIA, RPL29, KRT82, RPL10A, CARM1, NUP210, RPL18A, EEF1A2, HSPA1B, PLXNB2,
GRK2, PPP2CA, CPNE4, IFIT5, WDR18, SNRNP70, FNTA, DNAJB1, AKAP8, HSP90AA1, BRIX1, ALB, WDR62, LGALS7B, LYN, LPCAT2, RPL24, GTF2I, MIF, TOP2B, HNRNPM, NUCLEOLIN, PRRC2C, RHOB, PLEC,
SLC25A5, RPS14, PHACTR4, EIF5A, ANXA11, SSB, CTSA, ATP1B3, CAT, HDAC2, KBTBD6, GSN, HPRT1, RPL11, WDR77, SRSF7, FEN1, LRRK2, PPL, ANXA1, PKP1, SRSF1, RAC1, RPS13, RBMX,
YAE1, ANP32B, KRT6C, NAT10, KRT14, EXOSC9, TECR, TXN, AMPD1, RO60, SNRPD1, SAMHD1, MKI67, LASP1, TMEM160, THBS1, AP2B1, RAB6A, HSPA5, PGAM2, SRSF5, ARHGDIB, TCP1, ZWILCH, MYL6,
THRAP3, CAND1, TAGLN2, DYNC1LI1, SLC25A11, RPL12, DGAT2L7P, ICAM2, ALDH9A1, CFL1, HNRNPU, PSMB5, F7, TFG, FTSJ3, SQSTM1, CALM1, TAF15, RPS19, AKT1, CSTB, DDX18, SNRPG, SUPT16H, SELENBP1,
RPL6, KHSRP, KRT76, TPD52, YTHDC2, SEC31A, SLC25A3, MOGS, IGKV1-5, TUBB4B, ANXA7, KRT16, SRP14, LMNA, NCCRP1, PTGES2, RTCB, ILF2, ACTA2, EPDR1, MAPRE1, RAB15, PSMA6, KRT4, PLAA,
BCLAF1, YWHAE, ROCK2, NCAPG, H2AC4, LRRFIP1, SPTBN1, KRT13, ALDOC, RAB1A, ROCK1, ITGA2, RABL6, BCKDHA, YWHAZ, HNRNPL, NCOA7, CLDN3, TUBB, PHB1, MAGED2, SLC1A5, SH3GL2, STBD1, HSPE1,
TEX10, TIAL1, JUP, CYP2C8, RAN, KRT17, DDX17, PPIA, ARF5, MARCKSL1, ARHGEF10L, BPNT1, MX1, CTSD, TUBB1, RBBP4, DHX15, NIPSNAP1, POLR2A, KIF5B, MYO1A, PWP1, TRAP1, LRRC57, ITGB4,
SDHA, PHGDH, NBR1, RAB5C, VPS4B, RBMXL2, RNASEH2B, AP2A2, DCD, C18orf32, PRDX6, WASHC3, RBBP6, SRP54, RAB21, EFTUD2, SEPTIN9, CASP8, GYS1, XPO1, GET3, RPL7, RAB12, LAMP1, EPB41L1,
SNRPE, RBM39, S100A9, NHERF2, APOBEC3B, RPS8, ATG4B, CLTA, CBR3, DSP, HSPA4, TRIM21, U2SURP, RPS20, S100A16, SNRPD2, CDC42BPB, PPP2R2A

Link: http://www.ncbi.nlm.nih.gov/gene/5962
